Organism: Mus musculus
Source: miEAA, miRWalk GO mature

microRNAs (8):
mmu-let-7b-5p, mmu-miR-124-3p, mmu-miR-17-5p, mmu-miR-190a-5p, mmu-miR-19b-3p, mmu-miR-324-3p, mmu-miR-340-5p, mmu-miR-541-5p

microRNA set: GO0001825 blastocyst formation
